# aplasia/hypoplasia of the phalanges of the toes

Organism: Homo sapiens
Source: Harmonizome dataset HPO Gene-Disease Associations
Set type: phenotype
Association: gene-phenotype associations by mapping disease genes to disease phenotypes
Measurement: association by data aggregation

Genes (13):
WNT7A, IHH, NOTCH2, ROR2, BMPR1B, NOG, RIPK4, FIG4, GDF5, RAB23, TRPV4, TP63, BMP2

Link: http://compbio.charite.de/hpoweb/showterm?id=HP:0010173
